Organism: Homo sapiens
Source: ChEA3 tissue library, skin
Content: genes co-expressed with the factor in samples of this tissue

Co-expressed genes (300):
CEACAMP3 RP13-254B10.1 RP11-553K23.2 RP5-1042K10.12 RP11-453E17.4 RP11-700P18.2 AGGF1P1 ADAM20 RP11-336N8.2 RPL21P136 RP5-1132H15.3 FOLR1 RP1-203P18.1 DIXDC1 PRUNE1P1 RAB41 CR769776.3 ELL3 AP000936.5 AGGF1P2 NFE2 RP11-160C18.2 RPL34P22 RP11-54C4.2 VDAC1P4
RP11-1110J8.1 OR6M1 THYN1 OXSM HSPA1L RP11-510M2.7 GPR162 OSTCP4 TMX2-CTNND1 BTBD6P1 ZNF45 FNTAP1 FDPSP7 CYP51A1P2 ZNF433 EEF1DP7 NHEJ1 ACY1 RPS21P4 LIN37 RP11-74C1.2 RP11-428P16.2 DNM1P48 PTCD2P1 CENPCP1
INTS12 NDUFA12 ZP1 RPL29P30 RPL19P14 ZNF815P RPS18P9 ACTR5 LRCOL1 PDSS2 TRGVB NPM1P42 SPATA31H1 RP11-430C7.2 BBS7 EPDR1 CIAPIN1 SNRPCP20 NAIF1 APOO SCAMP3 CDC42P3 SNRPGP5 RHEBP2 TUBBP10
VAMP1 UTY TMEM256P2 NDUFC2-KCTD14 RP1-180M12.1 USP42 RPL18P10 RP11-176H8.1 SUB1P2 FASTKD2 CFAP20DC RP11-571F15.2 DAQB-143M3.10 ZNF248 FAM238A AP000647.3 GSTM4 DYNLL1P5 GPR21 ARV1 UQCC2 RP11-463D19.2 ETV2 CTC-235G5.2 FKBP3
RCC2P6 RP11-168A11.4 COX14 TPI1P1 RP3-382I10.7 RP11-475I24.9 HSF2BP RP11-760D2.7 STAG3L1 MRPL36 RPS12P31 SMIM26 MBTPS2 AC002398.9 SAMD15 HNRNPA1P58 PCBP2P3 SIRPB2 BTBD8 TPI1 ROMO1 PSME1 RP11-342M1.6 YWHAEP1 ST13P16
ASB9 SLC35D2 RPL7AP2 RDM1 MEA1 C17orf75 NDUFA3 RP11-411B6.6 PSMD12P1 TMEM179B APOOP4 NDUFA7 DPCD PSENEN KRABD1 CR848007.5 SLC35C1 LAMTOR2 C10orf95 MED27 ACSF2 PPIE TMEM177 PSMB9 EIF4A2P1
PRR34 RP11-367J7.4 UQCR10 RP11-114H7.1 RP11-405A12.1 POLR1C RP6-127F18.2 RAET1G PSMB2 NOP10 DHPS NT5DC1 TRIM68 TPM3P6 NAA20 GYPB TUBAP4 CLEC4A SDF2 MRPL2 TMEM258 ELOB RAE1 COPS6 GLYATL1P1
ACTG1P12 COX6A1 PSMB3 ZNF546 WASHC3 IFI35 ORMDL2 MED18 RP11-638I2.10 TRIM6 CH507-42P11.2 TAF7L CDK4P1 PRDX2 RP11-8P13.1 EEF1AKMT1 RP11-211N8.3 RP11-191L9.5 RAB33A HNRNPA1P70 CTD-2552B11.3 CMKLR2 SOCS4 KRT8P11 CDC27P2
SUGCT NDUFAF1 PHPT1 IFT25 SAA2-SAA4 MRPS14 CHMP4A SCNM1 EMG1 RPS19 CD40 SYS1 ATP5PF OR7E91P TFB1M C1orf174 RPL10P3 EXOSC1 MED11 TRAPPC2L PSMC4 SYNJ2BP-COX16 NUDT6 RP11-136C24.3 SRI
COMMD3 UBE2L6 COMMD3-BMI1 BRK1 SUCLG1 UROD MRPL22 C19orf53 GRPEL1 TOMM20P1 HSPA8P6 MTERF1 NSMCE1 PSME2 PNKD SPRYD4 AC027612.6 TUBGCP4 ZC3HC1 RP3-388M5.8 ZNF671 UBE2V1 RP3-329A5.1 RP11-12N13.1 AC024592.12
PPIAL4D RP11-317B7.2 RPP25L ZNF691 EIF6 SAA4 SUGT1P1 POLR2G HNRNPCP1 ASIC4 C8orf76 S100A11 FMC1 TSACC NDUFB8 CAMP IFITM1 DYNLRB1 CDC123 CCDC51 HSH2D RP11-557J10.3 BTBD10P1 RP11-417L14.1 NBDY
GNG5 HAUS1 NBR2 TRIP4 PET100 AL135791.1 EDC3 SMIM7 ARL6IP1P2 STAMBP TIMM8A PRR13 AC009303.3 KBTBD3 ERAL1 ZNF830 RNF113A RPL12P41 USP18 IFITM3 POLR3K SRP54 CYSTM1 ISG20 RP11-123J14.1

Transcription factor: ZNF547 (zinc finger protein 547)
